Disease: Epidermolysis Bullosa Simplex 4, Localized or Generalized Intermediate, Autosomal Recessive
Species: Homo sapiens
Database: Rat Genome Database disease ontology annotations
Identifier: DOID:9008927
Synonyms: EBNS; EBS4; Epidermolysis Bullosa, Nonspecific, Autosomal Recessive; EXPH5-RELATED CONDITION
Parent terms: is a epidermolysis bullosa simplex
Evidence codes: IAGP association of genotype and phenotype

Genes annotated directly (1):
- EXPH5 (exophilin 5): IAGP from ClinVar; IAGP from OMIM; IAGP from ClinVar PMID:23176819; 2 more
